Transcription factor: PAX9 (paired box 9)
Species: Homo sapiens
Database: ChEA3 tissue library, prostate
Content: genes co-expressed with the factor in samples of this tissue

Co-expressed genes (299):
PATL1, MYOF, NCEH1, FBXO34, MAX, CDYL, GPAT3, SIX4, SERTAD2, PALB2, TAF4B, TXNRD1, UTP20, NUP153, MGAT2, TMX1, UGCG, ARSJ, GPRC5A, MALL, STAM, CDCP1, SNX6, SENP1, KCTD14,
SPIRE1, PPTC7, PLS1, CPNE8, SMAD3, ARHGAP42, MRPS6, OTUD4, MED6, EID3, VEZF1, ZBTB2, COXFA4L3, USP38, MET, FGD6, CSNK2A2, LRP8, HECTD1, TEAD1, CRKL, EHD4, IL15RA, MTRR, VDAC2,
DDX47, RNMT, LMO7, PSMA3, FBXW10B, TRMT5, CHRFAM7A, NIN, PPP4R4, ITGB1P1, CFL2, MBIP, PSMC1, BRMS1L, CAPN2, GNA13, ELK3, MNAT1, ANKRD40, IRAK2, TIAM1, MYO1B, ANKRD33B, MTRF1L, PYGL,
RIOX1, TTC27, ZNF281, UBASH3B, ABHD3, CHRAC1, RP11-62J1.3, PALS1, ITGA2, DRAM1, CLINT1, AFG2B, TRIM16, C18ORF21, NIPA2, MED14, PRKCI, VCPKMT, TNFRSF21, DSG2, ZNF267, WDR43, BMAL2, TJP2, L3HYPDH,
POLR1H, LAPTM4B, ZNF57, DONSON, IFNAR2, ALOXE3, HDX, INO80, RPL23AP55, ERLIN1, MOB1A, TSPAN3, SLC36A4, WDR36, LSM12P1, PPP4R1, BEND7, OSMR, MAP4K5, NIP7, PANX1, UTP4, GRAMD1B, ERO1A, PNP,
NPC1, ERI1, GCLM, DYRK2, CLCF1, CCNYL1, SQOR, GLA, AC090094.1, CD55, FUT4, ALKBH8, FRMD5, YES1, ASAP1, METTL4, AGFG1, RNF111, SMCO2, OSGIN1, ZFR, SRPK1, COQ10A, CRIM1, LY6K,
FBXO30, TMOD3, USP25, UGDH, SCAF4, IL27RA, ABCE1, TPM3, ALKBH1, TRIM25, SGPP2, MTCL1, LONRF3, PSMA6, SGPL1, LYN, SLC25A21, HEATR5A, NOL10, NOB1, TXNL4B, PPP4R3A, HORMAD2, BID, CCNK,
MBOAT1, RP11-170L3.4, NTF3, RHEB, USP44, ZC3H12C, TES, TNFRSF1A, TAP2, PRDM4, IFNA20P, KIAA1549L, DDX18, POLE2, CBL, SAV1, PAPOLA, SLC6A6, NOC3L, MYO3A, BTG4, CYP24A1, PTBP3, MRPS31, PROSER2,
RP11-443P15.2, SWAP70, G2E3, ELF4, YWHAEP7, DHX32, CNOT1, CORO1C, BMS1, ADK, RCOR1, EXOC2, PRPS1P2, DDX19B, ZCCHC7, NAV2, RIPK2, SLCO4A1, RP11-603J24.9, NEDD1, HTATIP2, MICB, BDNF, EIF5, ABHD17B,
NUDCD1, ADGRE5, FOXN2, ICAM1, ASB7, MMD, AXL, OSBPL3, UTP3, TICAM1, TRIM16L, CLP1, TUBA1C, SCRN1, TRIM47, IGFBPL1, PSMD11, GAREM1, SEPTIN7P1, GOLGA8H, SMG1P2, MYZAP, IQGAP1, TNFRSF10A, NOL7,
KCNK15, AIFM2, USP12, CLDN1, EGFR, RP11-640B6.1, FOXE1, STRN3, UTP25, ADAM17, AC011043.2, AC011841.1, COCH, SIRT1, IFIT5, TMEM265, MYL12A, ZNF22, CDC123, CSNK2A1, PDE8A, HMGA1, MYBL1, DUSP5, ZSWIM6,
PROSER1, SRXN1, BIRC3, BACH2, MFAP1, PRORP, CYP4F11, PHB1, ZBTB39, KIRREL2, SLC16A13, B4GALNT1, RBBP8, TMEM260, DNAAF2, FAM149B1, RPL36AL, CISD1, HRH1, RPRD1A, FADD, MB21D2, XPO5, ZNF845
